Phenotype: simple columnar epithelium
Species: Danio rerio
Database: ZFIN single-gene phenotypes, by affected structure or process
Description: Unilaminar epithelium that consists of a single layer of columnar cells.
Identifier: ZFA:0001496
Synonyms: simple columnar epithelia
Parent terms: is a unilaminar epithelium
Child terms with annotated genes: esophageal epithelium (6); intestinal epithelium (70)
Aspect: zebrafish anatomy

Genes whose perturbation gives this phenotype (1):
- tnnt2a (troponin T type 2a (cardiac)): (displaced) sqet11Et + MO1-tnnt2a ZDB-PUB-090112-10; (displaced) sqet33D10Et + MO1-tnnt2a (AB) ZDB-PUB-090112-10

Further genes annotated to more specific terms (76):
ahctf1 aldh1a2 amn apc ascl1a asxl1 atp6ap2 axin1 cdipt cdx1b celsr1a chd8 chm cse1l cubn cyp7a1 dab2 dact2 ddx46 dhrs9 dhx15 dnmt1 dot1l epg5 ezh2
fgf10a gh1 gle1 gli2a hnf4a ihha klf6a ltv1 mapk7 mib1 mllt10 mttp myh11a myo1b myo5b neurod1 nfe2 nor npc1 nr1h4 nr3c1 nup107 pie pik3c3 pllp
polr3b ptbp1a pwp2h rnpc3 rps6ka3a sbds sec13 shha slc10a2 slc25a37 spint2 sst2 stat3 stf stk11 tcf7l2 tm6sf2b tp63 tpte ttc7a uhrf1 unc45a unm_m140 unm_m750 vps33b
vps51
